Set: PMC5400654 F1
Species: Homo sapiens
Database: Enrichr library PFOCR Pathways 2023
Study: PMC5400654
Set type: genes read from a pathway figure of a published paper
Resource: https://pfocr.wikipathways.org/

Genes (12):
- RBPJ (recombination signal binding protein for immunoglobulin kappa J region)
- SMAD3 (SMAD family member 3)
- ZEB1 (zinc finger E-box binding homeobox 1)
- SMAD2 (SMAD family member 2)
- SRF (serum response factor)
- ZEB2 (zinc finger E-box binding homeobox 2)
- CDH1 (cadherin 1)
- SMURF1 (SMAD specific E3 ubiquitin protein ligase 1)
- VTN (vitronectin)
- SMAD4 (SMAD family member 4)
- ATF2 (activating transcription factor 2)
- CDH2 (cadherin 2)
